Organism: Macaca mulatta
Source: Gene Ontology annotations
Aspect: biological process
Evidence codes: IBA biological aspect of ancestor; IEA electronic annotation

Genes annotated directly (1):
- CHD8 (chromodomain helicase DNA binding protein 8): involved in, IBA; IEA

Genes annotated directly: involved in, IEA (8):
- NKX2-6 (NK2 homeobox 6)
- PKD1 (polycystin 1, transient receptor potential channel interacting)
- CLMP (CXADR like membrane protein)
- NPR2 (natriuretic peptide receptor 2)
- COBL (cordon-bleu WH2 repeat protein)
- FOXF1 (forkhead box F1)
- PDGFA (platelet derived growth factor subunit A)
- KIT (KIT proto-oncogene, receptor tyrosine kinase)

Genes annotated directly: involved in, IBA (4):
CDX1, CDX2, CDX4, NIPBL

Further genes annotated to more specific terms (35):
- AGR2 (anterior gradient 2, protein disulphide isomerase family member)
- ARX (aristaless related homeobox)
- CBFA2T2 (CBFA2/RUNX1 partner transcriptional co-repressor 2)
- CCDC39 (coiled-coil domain 39 molecular ruler complex subunit)
- CHRD (chordin)
- CXCL8 (C-X-C motif chemokine ligand 8)
- DACT1 (dishevelled binding antagonist of beta catenin 1)
- DNAAF1 (dynein axonemal assembly factor 1)
- DNAAF19 (dynein axonemal assembly factor 19)
- EDNRB (endothelin receptor type B)
- EPHB3 (EPH receptor B3)
- FOXE1 (forkhead box E1)
- ID2 (inhibitor of DNA binding 2)
- IL6ST (interleukin 6 cytokine family signal transducer)
- KCNQ1 (potassium voltage-gated channel subfamily Q member 1)
- NPHP3 (nephrocystin 3)
- PCSK5 (proprotein convertase subtilisin/kexin type 5)
- PDGFRA (platelet derived growth factor receptor alpha)
- PKDCC (protein kinase domain containing, cytoplasmic)
- PTK6 (protein tyrosine kinase 6)
- RARB (retinoic acid receptor beta)
- RARRES2 (retinoic acid receptor responder 2)
- SALL1 (spalt like transcription factor 1)
- SFRP5 (secreted frizzled related protein 5)
- SIX2 (SIX homeobox 2)
- SMO (smoothened, frizzled class receptor)
- SOX11 (SRY-box transcription factor 11)
- SOX17 (SRY-box transcription factor 17)
- SRC (SRC proto-oncogene, non-receptor tyrosine kinase)
- STRA6 (signaling receptor and transporter of retinol STRA6)
- TGFB2 (transforming growth factor beta 2)
- TNF (tumor necrosis factor)
- WNT11 (Wnt family member 11)
- YAP1 (Yes1 associated transcriptional regulator)
- ZIC3 (Zic family member 3)

GO term: digestive tract development
The process whose specific outcome is the progression of the digestive tract over time, from its formation to the mature structure. The digestive tract is the anatomical structure through which food passes and is processed.
Identifier: GO:0048565
Parent terms: is a tube development; is a animal gross anatomical part developmental process; part of digestive system development
Child terms with annotated genes: ectodermal digestive tract development (1); midgut development (2); enteric smooth muscle cell differentiation (1); digestive tract morphogenesis (14); embryonic digestive tract development (15); pharynx development (3); intestinal epithelial cell differentiation (7); hindgut development (1); stomach development (2); determination of digestive tract left/right asymmetry (5)
